PMC3376184 F3
Homo sapiens, Enrichr library PFOCR Pathways 2023

Study: PMC3376184
Set type: genes read from a pathway figure of a published paper
Resource: https://pfocr.wikipathways.org/

Genes (19):
ERBB4, NRG3, GRID2, GABRG3, CAMK2A, COMT, CP, FLNA, AGA, FOS, TRAF3, GRIN2B, PPP2R2C, PRKCD, GABRA4, HTR7, CAMK2D, BDNF, DRD3
